SMARCC1 (SWI/SNF related BAF chromatin remodeling complex subunit C1) (part 2 of 9)
Homo sapiens, GTRD 20.06

Method: at least one ChIP-seq meta-cluster of the factor in the promoter, -1000 to +100 bp from the transcription start site

Bound genes, continued:
AL512408.1 AL512488.1 AL512506.1 AL512598.1 AL512604.3 AL512625.2 AL513122.2 AL513165.1 AL513185.1 AL513211.1 AL513285.1 AL513314.1 AL513314.2 AL513320.1 AL513324.1 AL513412.1 AL513523.3 AL513523.4 AL583722.1 AL583722.2 AL583810.3 AL583839.1 AL583852.1 AL589642.2 AL589843.1
AL589935.1 AL589986.1 AL589990.1 AL590068.1 AL590133.1 AL590302.1 AL590483.2 AL590644.1 AL590666.1 AL590666.3 AL590705.1 AL590714.1 AL590787.1 AL590822.1 AL590867.1 AL591030.1 AL591167.1 AL591222.1 AL591503.1 AL591742.2 AL591767.1 AL591845.1 AL591848.3 AL591926.5 AL592071.1
AL592146.1 AL592164.1 AL592166.1 AL592182.1 AL592295.4 AL592430.1 AL592430.2 AL592431.1 AL592494.2 AL596087.3 AL596094.1 AL596188.1 AL596247.1 AL603840.1 AL606537.1 AL606970.1 AL627171.1 AL645608.1 AL645608.2 AL645608.7 AL645608.8 AL645924.1 AL645939.4 AL645941.1 AL645941.3
AL646090.1 AL662797.1 AL662844.4 AL662884.1 AL663074.1 AL669970.2 AL672277.1 AL683813.1 AL683887.1 AL691403.2 AL691432.2 AL691459.1 AL691482.3 AL713965.1 AL731577.2 AL732292.2 AL732314.6 AL807740.1 AL807752.3 AL807757.2 AL844908.2 AL928654.2 ALAD ALAS1 ALB
ALCAM ALDH16A1 ALDH18A1 ALDH1A1 ALDH1A2 ALDH1A3 ALDH1A3-AS1 ALDH1B1 ALDH1L1 ALDH1L1-AS2 ALDH1L2 ALDH2 ALDH3A1 ALDH3A2 ALDH3B1 ALDH3B2 ALDH4A1 ALDH5A1 ALDH6A1 ALDH7A1 ALDH8A1 ALDH9A1 ALDOA ALDOC ALG1
ALG10 ALG10B ALG11 ALG12 ALG13 ALG14 ALG1L1P ALG1L2 ALG1L9P ALG2 ALG3 ALG5 ALG6 ALG8 ALG9 ALK ALKAL2 ALKBH1 ALKBH2 ALKBH3 ALKBH3-AS1 ALKBH4 ALKBH5 ALKBH6 ALKBH7
ALKBH8 ALLC ALMS1 ALOX12 ALOX12B ALOX12P2 ALOX15 ALOX5AP ALOXE3 ALPI ALPK1 ALPK2 ALPL ALPP ALS2 ALS2CL ALX4 ALYREF AMACR AMANZI AMBN AMBRA1 AMD1 AMDHD1 AMDHD2
AMER1 AMER3 AMFR AMH AMIGO1 AMIGO2 AMIGO3 AMMECR1 AMMECR1L AMN AMN1 AMN1-AS1 AMOT AMOTL1 AMOTL2 AMPD1 AMPD2 AMPD3 AMPH AMT AMZ1 AMZ2 AMZ2P1 ANAPC1 ANAPC10
ANAPC11 ANAPC13 ANAPC15 ANAPC15P2 ANAPC16 ANAPC2 ANAPC4 ANAPC5 ANAPC7 ANG ANGEL1 ANGEL2 ANGPT1 ANGPT2 ANGPTL1 ANGPTL2 ANGPTL3 ANGPTL4 ANGPTL6 ANGPTL8 ANK1 ANK2 ANK3 ANKAR ANKDD1A
ANKEF1 ANKFN1 ANKFY1 ANKH ANKHD1 ANKHD1-DT ANKHD1-EIF4EBP3 ANKIB1 ANKLE1 ANKLE2 ANKMY1 ANKMY2 ANKRA2 ANKRD1 ANKRD10 ANKRD11 ANKRD11-AS2 ANKRD11-AS3 ANKRD11-DT ANKRD11P1 ANKRD12 ANKRD13A ANKRD13B ANKRD13C ANKRD13C-DT
ANKRD13D ANKRD16 ANKRD17 ANKRD17-DT ANKRD18B ANKRD19P ANKRD2 ANKRD20A11P ANKRD20A18P ANKRD20A3P ANKRD20A5P ANKRD22 ANKRD23 ANKRD24 ANKRD26P4 ANKRD27 ANKRD28 ANKRD29 ANKRD31 ANKRD33 ANKRD33B ANKRD33BP1 ANKRD34A ANKRD34B ANKRD34C-AS1
ANKRD35 ANKRD36 ANKRD36B ANKRD36BP2 ANKRD36C ANKRD37 ANKRD39 ANKRD40 ANKRD42 ANKRD42-DT ANKRD44 ANKRD45 ANKRD46 ANKRD49 ANKRD50 ANKRD52 ANKRD53 ANKRD54 ANKRD55 ANKRD55-AS1 ANKRD6 ANKRD60 ANKRD63 ANKRD65 ANKRD7
ANKRD9 ANKS1A ANKS1B ANKS3 ANKS6 ANKUB1 ANKZF1 ANLN ANO1 ANO10 ANO2 ANO3 ANO4 ANO6 ANO7 ANO8 ANO9 ANOS1 ANP32A ANP32AP1 ANP32B ANP32E ANPEP ANTKMT ANTXR1
ANTXR2 ANTXRL ANXA1 ANXA11 ANXA13 ANXA2 ANXA2R ANXA2R-AS1 ANXA3 ANXA4 ANXA5 ANXA6 ANXA7 ANXA8 ANXA8L1 ANXA9 AOAH AOC1 AOPEP AOX1 AOX2P AP000254.2 AP000282.1 AP000317.1 AP000347.2
AP000350.5 AP000355.1 AP000431.2 AP000432.1 AP000547.3 AP000640.1 AP000692.2 AP000721.2 AP000753.1 AP000755.2 AP000757.2 AP000769.2 AP000781.1 AP000786.1 AP000821.1 AP000864.1 AP000879.2 AP000892.1 AP000894.3 AP000894.4 AP000911.1 AP000915.2 AP000936.1 AP000944.1 AP000962.1
AP001005.3 AP001021.3 AP001025.1 AP001046.1 AP001062.2 AP001099.1 AP001107.2 AP001107.3 AP001107.5 AP001160.2 AP001160.3 AP001172.1 AP001172.2 AP001178.1 AP001180.2 AP001189.4 AP001266.2 AP001267.1 AP001267.2 AP001267.4 AP001269.4 AP001271.1 AP001363.2 AP001381.1 AP001412.1
AP001432.1 AP001437.1 AP001453.1 AP001496.1 AP001496.2 AP001596.1 AP001599.1 AP001619.1 AP001628.2 AP001880.2 AP001893.3 AP001922.3 AP001922.6 AP001970.1 AP001972.2 AP001972.4 AP002008.1 AP002358.1 AP002383.2 AP002433.1 AP002478.2 AP002761.2 AP002770.1 AP002807.1 AP002815.1
AP002856.2 AP002892.2 AP002993.1 AP003031.1 AP003049.2 AP003059.2 AP003064.1 AP003064.2 AP003068.1 AP003068.3 AP003071.1 AP003119.1 AP003119.3 AP003123.1 AP003174.1 AP003306.1 AP003351.1 AP003354.1 AP003354.2 AP003392.4 AP003396.3 AP003419.2 AP003419.3 AP003469.3 AP003471.1
AP003472.2 AP003476.1 AP003500.1 AP003550.1 AP003555.1 AP003555.2 AP003680.1 AP003692.1 AP003717.1 AP003774.1 AP004609.1 AP004609.3 AP005120.1 AP005121.1 AP005131.2 AP005137.1 AP005137.2 AP005202.1 AP005203.1 AP005264.1 AP005264.4 AP005273.1 AP005329.3 AP005432.2 AP005482.2
AP005899.1 AP006219.1 AP006287.2 AP006295.1 AP006565.1 AP006621.1 AP006621.4 AP006623.1 AP1AR AP1B1 AP1G1 AP1G2 AP1M1 AP1M2 AP1S1 AP1S2 AP1S3 AP2A1 AP2A2 AP2B1 AP2B1P1 AP2M1 AP2S1 AP3B1 AP3B2
AP3D1 AP3M1 AP3M2 AP3S1 AP3S2 AP4B1 AP4E1 AP4M1 AP4S1 AP5B1 AP5M1 AP5S1 AP5Z1 APAF1 APBA1 APBA2 APBA3 APBB1 APBB1IP APBB2 APBB3 APC APC2 APCDD1 APCDD1L
APCDD1L-DT APEH APELA APEX1 APEX2 APH1A APH1B API5 APIP APLF APLN APLP1 APLP2 APMAP APOA1 APOA2 APOA5 APOBEC3A APOBEC3B APOBEC3B-AS1 APOBEC3C APOBEC3D APOBEC3F APOBEC3G APOBR
APOC1 APOC2 APOD APOE APOF APOH APOL1 APOL2 APOL3 APOL4 APOL6 APOLD1 APOLTP APOM APOO APOOL APP APP-DT APPBP2 APPL1 APPL2 APRT APTR APTX AQP1
AQP11 AQP3 AQP4 AQP4-AS1 AQP5 AQP5-AS1 AQP6 AQP7 AQR AR ARAF ARAP1 ARAP1-AS2 ARAP2 ARAP2-AS1 ARAP3 ARB2A ARC ARCN1 AREG AREL1 ARF1 ARF3 ARF4 ARF5
ARF6 ARFGAP1 ARFGAP2 ARFGAP3 ARFGEF1 ARFGEF1-DT ARFGEF2 ARFGEF3 ARFIP1 ARFIP2 ARFRP1 ARG2 ARGLU1 ARHGAP1 ARHGAP10 ARHGAP11A ARHGAP11B-DT ARHGAP12 ARHGAP15 ARHGAP17 ARHGAP18 ARHGAP19 ARHGAP19-SLIT1 ARHGAP20 ARHGAP21
ARHGAP22 ARHGAP23 ARHGAP24 ARHGAP25 ARHGAP26 ARHGAP27 ARHGAP27P1-BPTFP1-KPNA2P3 ARHGAP28 ARHGAP29 ARHGAP29-AS1 ARHGAP30 ARHGAP31 ARHGAP31-AS1 ARHGAP32 ARHGAP33 ARHGAP35 ARHGAP4 ARHGAP40 ARHGAP42 ARHGAP42-AS1 ARHGAP44 ARHGAP45 ARHGAP5 ARHGAP6 ARHGAP8
ARHGAP9 ARHGDIA ARHGDIB ARHGDIG ARHGEF1 ARHGEF10 ARHGEF10L ARHGEF11 ARHGEF12 ARHGEF15 ARHGEF16 ARHGEF17 ARHGEF17-AS1 ARHGEF18 ARHGEF19 ARHGEF2 ARHGEF2-AS1 ARHGEF2-AS2 ARHGEF25 ARHGEF26 ARHGEF26-AS1 ARHGEF28 ARHGEF3 ARHGEF33 ARHGEF37
ARHGEF38 ARHGEF38-IT1 ARHGEF39 ARHGEF4 ARHGEF4-AS1 ARHGEF40 ARHGEF5 ARHGEF6 ARHGEF7 ARHGEF9 ARID1A ARID1B ARID2 ARID3A ARID3B ARID3C ARID4A ARID4B ARID5A ARID5B ARIH1 ARIH2 ARIH2OS ARK2C ARK2N
ARL1 ARL10 ARL11 ARL13B ARL14 ARL14EP ARL14EP-DT ARL14EPL ARL14EPP1 ARL15 ARL16 ARL17A ARL2 ARL2-SNX15 ARL2BP ARL2BPP6 ARL3 ARL4A ARL4C ARL4D ARL5A ARL5B ARL5C ARL6 ARL6IP1
ARL6IP4 ARL6IP5 ARL6IP6 ARL8A ARL8B ARL9 ARLN ARMC1 ARMC10 ARMC12 ARMC2 ARMC3 ARMC5 ARMC6 ARMC7 ARMC8 ARMC9 ARMCX3 ARMCX4 ARMCX5 ARMCX5-GPRASP2 ARMCX6 ARMH1 ARMH2 ARMH3
ARMH4 ARNT ARNT2 ARNT2-DT ARPC1A ARPC1B ARPC2 ARPC3 ARPC4 ARPC4-TTLL3 ARPC5 ARPC5L ARPIN ARPIN-AP3S2 ARPP19 ARPP21 ARRB1 ARRB2 ARRDC1 ARRDC1-AS1 ARRDC2 ARRDC3 ARRDC3-AS1 ARRDC4 ARSA
ARSB ARSD ARSG ARSI ARSJ ARSK ARSL ART3 ART5 ARTN ARV1 ARVCF ARX ASAH1 ASAH2 ASAH2B ASAP1 ASAP2 ASAP3 ASB1 ASB13 ASB14 ASB16 ASB16-AS1 ASB2
ASB4 ASB5 ASB6 ASB7 ASB8 ASB9 ASCC1 ASCC2 ASCC3 ASCL2 ASCL3 ASCL4 ASF1A ASF1B ASGR1 ASGR2 ASH1L ASH2L ASIC1 ASIC2 ASIC3 ASIC4 ASIC5 ASIP ASL
ASMER1 ASNS ASNSD1 ASPA ASPDH ASPG ASPH ASPHD1 ASPHD2 ASPM ASPN ASPNAT ASPSCR1 ASRGL1 ASS1 ASTE1 ASTILCS ASTL ASTN1 ASTN2 ASXL1 ASXL2 ASXL3 ASZ1 ATAD1
ATAD2 ATAD2B ATAD3A ATAD3B ATAD5 ATAT1 ATE1 ATF1 ATF2 ATF3 ATF4 ATF5 ATF6 ATF6-DT ATF6B ATF7 ATF7-NPFF ATF7IP ATF7IP2 ATG10 ATG101 ATG12 ATG13 ATG14 ATG16L1
ATG16L2 ATG2A ATG2B ATG3 ATG4A ATG4B ATG4C ATG4D ATG5 ATG7 ATG9A ATG9B ATIC ATL1 ATL2 ATL3 ATM ATMIN ATN1 ATOH1 ATOH8 ATOSA ATOSB ATOX1 ATP10A
ATP10A-DT ATP10B ATP10D ATP11A ATP11A-AS1 ATP11B ATP11C ATP12A ATP13A1 ATP13A2 ATP13A3 ATP13A4 ATP1A1 ATP1A1-AS1 ATP1A3 ATP1B1 ATP1B2 ATP1B3 ATP23 ATP2A1 ATP2A1-AS1 ATP2A2 ATP2A3 ATP2B1 ATP2B1-AS1
ATP2B3 ATP2B4 ATP2C1 ATP4A ATP5F1A ATP5F1B ATP5F1C ATP5F1D ATP5F1E ATP5IF1 ATP5MC1 ATP5MC2 ATP5MC3 ATP5ME ATP5MF ATP5MF-PTCD1 ATP5MG ATP5MGP3 ATP5MJ ATP5MK ATP5PB ATP5PD ATP5PDP1 ATP5PF ATP5PO
ATP6AP1 ATP6AP1-DT ATP6AP2 ATP6V0A1 ATP6V0A2 ATP6V0A4 ATP6V0B ATP6V0C ATP6V0CP3 ATP6V0D1 ATP6V0D1-DT ATP6V0D2 ATP6V0E1 ATP6V0E1P1 ATP6V0E2 ATP6V0E2-AS1 ATP6V1A ATP6V1B1 ATP6V1B1-AS1 ATP6V1B2 ATP6V1C1 ATP6V1C2 ATP6V1D ATP6V1E1 ATP6V1E2
ATP6V1F ATP6V1FP2 ATP6V1G1 ATP6V1G2 ATP6V1G2-DDX39B ATP6V1H ATP7A ATP7B ATP8A1 ATP8A2 ATP8A2P2 ATP8B1 ATP8B1-AS1 ATP8B2 ATP8B3 ATP8B4 ATP9A ATP9B ATPAF1 ATPAF2 ATPSCKMT ATR ATRAID ATRN ATRNL1
ATRX ATXN1 ATXN10 ATXN1L ATXN2 ATXN2-AS ATXN2L ATXN3 ATXN7 ATXN7L1 ATXN7L2 ATXN7L3 ATXN7L3-AS1 ATXN7L3B AUH AUNIP AUP1 AURKA AURKAIP1 AURKB AUTS2 AVEN AVIL AVL9 AVPI1
AVPR1B AVPR1B-DT AVPR2 AWAT1 AXDND1 AXIN1 AXIN2 AXL AZGP1 AZGP1P1 AZGP1P2 AZI2 AZIN1 AZIN2 AZU1 B2M B3GALNT1 B3GALNT2 B3GALT2 B3GALT4 B3GALT5 B3GALT5-AS1 B3GALT6 B3GALT9 B3GAT1
B3GAT2 B3GAT3 B3GLCT B3GNT2 B3GNT3 B3GNT4 B3GNT5 B3GNT6 B3GNT7 B3GNT8 B4GALNT1 B4GALNT2 B4GALNT3 B4GALNT4 B4GALT1 B4GALT1-AS1 B4GALT2 B4GALT3 B4GALT4 B4GALT5 B4GALT6 B4GALT7 B4GAT1 B4GAT1-DT B9D1
B9D2 BAALC BABAM1 BABAM2 BACC1 BACE1 BACE2 BACH2 BAD BAG1 BAG2 BAG3 BAG4 BAG5 BAG6 BAHCC1 BAHD1 BAIAP2 BAIAP2-DT BAIAP2L1 BAIAP3 BAK1 BAMBI BANCR BANF1
BANK1 BANP BAP1 BARD1 BARHL1 BARHL2 BARX1 BARX1-DT BARX2 BASP1 BASP1-AS1 BATF BATF2 BATF3 BAX BAZ1A BAZ1A-AS1 BAZ1B BAZ2A BAZ2B BAZ2B-AS1 BBC3 BBIP1 BBLN BBOF1
BBOX1-AS1 BBS1 BBS10 BBS12 BBS2 BBS4 BBS5 BBS7 BBS7-DT BBS9 BBX BCAM BCAN BCAN-AS2 BCAP29 BCAP31 BCAR1 BCAR3 BCAR4 BCAS1 BCAS2 BCAS3 BCAS3-AS1 BCAS4 BCAT1
BCAT2 BCCIP BCDIN3D BCDIN3D-AS1 BCHE BCKDHA BCKDHB BCKDK BCL10 BCL11A BCL11B BCL2 BCL2A1 BCL2L1 BCL2L11 BCL2L12 BCL2L13 BCL2L14 BCL2L15 BCL2L2 BCL2L2-PABPN1 BCL3 BCL6 BCL6B BCL7A
BCL7B BCL7C BCL9 BCL9L BCLAF1 BCO1 BCO2 BCOR BCORL1 BCR BCRP2 BCRP3 BCRP8 BCS1L BCYRN1 BDH1 BDH2 BDKRB1 BDKRB2 BDNF BDNF-AS BDP1 BEAN1 BEAN1-AS1 BECN1
BEGAIN BEND3 BEND4 BEND5 BEND6 BEND7 BEST1 BEST3 BEST4 BET1 BET1L BEX2 BEX3 BEX4 BFAR BFSP1 BFSP2 BGLAP BHLHA15 BHLHA9 BHLHE22 BHLHE22-AS1 BHLHE40 BHLHE40-AS1 BHLHE41
BHMT BICC1 BICD1 BICD1-AS1 BICD2 BICDL1 BICDL2 BICRA BICRA-AS2 BICRAL BID BIK BIN1 BIN2 BIN3 BIRC2 BIRC3 BIRC5 BIRC6 BIRC7 BISPR BIVM BKGD BLACE BLCAP
BLK BLM BLMH BLNK BLOC1S1 BLOC1S2 BLOC1S3 BLOC1S4 BLOC1S5 BLOC1S5-TXNDC5 BLOC1S6 BLTP1 BLTP2 BLTP3A BLTP3B BLTP3B-DT BLVRA BLVRB BLZF1 BMAL1 BMAL2 BMERB1 BMF BMI1 BMP1
BMP2 BMP2K BMP2K-DT BMP3 BMP4 BMP5 BMP6 BMP7 BMP8A BMP8B BMPER BMPR1A BMPR1AP1 BMPR1B BMPR2 BMS1 BMS1P1 BMS1P4 BMS1P4-AGAP5 BMX BNC1 BNC2 BNC2-AS1 BNIP1 BNIP2
BNIP3 BNIP3L BNIP3P45 BNIP5 BNIPL BOC BOD1 BOD1L1 BOK BOLA1 BOLA2B BOLA2P3 BOLA3 BOLA3-DT BOLL BOP1 BORA BORCS5 BORCS7 BORCS8 BPGM BPHL BPI BPIFA4P BPIFB2
BPIFB4 BPNT1 BPNT2 BPTF BRAF BRAP BRAT1 BRCA1 BRCA2 BRCC3 BRD1 BRD10 BRD2 BRD3 BRD3OS BRD4 BRD7 BRD7P2 BRD8 BRD9 BRD9P1 BRDT BRF1 BRF2 BRI3
BRI3BP BRICD5 BRINP1 BRINP2 BRINP3 BRINP3-DT BRIP1 BRIX1 BRK1 BRME1 BRMS1 BRMS1L BROX BRPF1 BRPF3 BRSK1 BRSK2 BRWD1 BRWD3 BSCL2 BSDC1 BSG BSN BSN-DT BST1
BST2 BSX BTAF1 BTBD1 BTBD10 BTBD16 BTBD17 BTBD18 BTBD19 BTBD2 BTBD3 BTBD3-AS1 BTBD6 BTBD7 BTBD8 BTBD9 BTC BTD BTF3 BTF3L4 BTG1 BTG2 BTG2-DT BTG3 BTG3-AS1
BTG4 BTK BTLA BTN2A1 BTN2A2 BTN2A3P BTN3A1 BTN3A2 BTN3A3 BTNL12P BTNL8 BTNL9 BTRC BUB1 BUB1B BUB3 BUD13 BUD13-DT BUD23 BUD31 BX255925.1 BX284668.6 BX322234.2 BX322557.1 BX323046.1
BX470209.1 BX470209.2 BX539320.1 BX649601.1 BYSL BZW1 BZW1-AS1 BZW2 C10orf105 C10orf143 C10orf53 C10orf55 C10orf67 C10orf88 C10orf88B C10orf90 C10orf95-AS1 C11orf24 C11orf42 C11orf52 C11orf58 C11orf65 C11orf68 C11orf71 C11orf86
C11orf87 C11orf91 C11orf96 C11orf97 C11orf98 C12orf42 C12orf43 C12orf56 C12orf57 C12orf60 C12orf75 C12orf75-AS1 C12orf76 C13orf46 C14orf119 C14orf132 C14orf180 C14orf39 C14orf93 C15orf40 C15orf61 C15orf62 C16orf46 C16orf46-AS1 C16orf54
C16orf86 C16orf89 C16orf95 C16orf95-DT C16orf96 C17orf100 C17orf113 C17orf114 C17orf58 C17orf67 C17orf75 C18orf32 C18orf54 C19orf12 C19orf25 C19orf33 C19orf38 C19orf44 C19orf47 C19orf48P C19orf53 C19orf73 C19orf81 C1D C1GALT1
C1GALT1C1 C1GALT1C1L C1orf105 C1orf122 C1orf141 C1orf159 C1orf162 C1orf167 C1orf174 C1orf185 C1orf198 C1orf21 C1orf21-DT C1orf210 C1orf216 C1orf220 C1orf226 C1orf35 C1orf50 C1orf52 C1orf53 C1orf54 C1orf56 C1orf74 C1orf94
C1QA C1QB C1QBP C1QL1 C1QL2 C1QL3 C1QL4 C1QTNF1 C1QTNF1-AS1 C1QTNF12 C1QTNF2 C1QTNF6 C1QTNF8 C1QTNF9 C1R C1RL C1RL-AS1 C1S C2 C2-AS1 C20orf141 C20orf144 C20orf203 C20orf204 C20orf96
C21orf58 C21orf91 C22orf15 C22orf23 C22orf39 C22orf42 C22orf46P C2CD2 C2CD2L C2CD3 C2CD4A C2CD4B C2CD4C C2CD4D C2CD5 C2orf15 C2orf42 C2orf48 C2orf68 C2orf69 C2orf69P1 C2orf72 C2orf76 C2orf78 C2orf92
C3 C3AR1 C3orf18 C3orf36 C3orf38 C3orf49 C3orf52 C3orf62 C3orf80 C3orf86P C3P1 C4BPA C4BPB C4orf33 C4orf36 C4orf46 C4orf51 C4orf54 C5 C5AR1 C5AR2 C5orf15 C5orf22 C5orf24 C5orf34
C5orf46 C5orf47 C5orf52 C5orf63 C6 C6orf118 C6orf120 C6orf132 C6orf136 C6orf141 C6orf15 C6orf47 C6orf52 C6orf62 C6orf89 C7 C7orf25 C7orf33 C7orf57 C7orf78 C8A C8B C8G C8orf33 C8orf34
C8orf34-AS1 C8orf44 C8orf58 C8orf74 C8orf76 C8orf82 C8orf88 C8orf89 C9 C9orf163 C9orf40 C9orf43 C9orf50 C9orf72 C9orf78 C9orf85 CA1 CA10 CA11 CA12 CA13 CA14 CA2 CA3 CA4
CA5A CA5B CA5BP1 CA6 CA7 CA8 CA9 CAAP1 CAB39 CAB39L CABCOCO1 CABIN1 CABLES1 CABLES2 CABP1 CABP1-DT CABP7-DT CABYR CACFD1 CACHD1 CACNA1A CACNA1B CACNA1D CACNA1E CACNA1G
CACNA1G-AS1 CACNA1H CACNA1I CACNA2D1 CACNA2D2 CACNA2D3 CACNA2D4 CACNB1 CACNB2 CACNB3 CACNB4 CACNG2 CACNG4 CACNG5 CACNG6 CACNG7 CACNG8 CACTIN CACTIN-AS1 CACUL1 CACYBP CAD CADM1 CADM1-AS1 CADM2
CADM4 CADPS CADPS2 CAGE1 CALB1 CALB2 CALCA CALCB CALCOCO1 CALCOCO2 CALCR CALCRL CALD1 CALHM2 CALHM3 CALHM4 CALHM5 CALHM6 CALM1 CALM2 CALM3 CALML4 CALR CALR3 CALU
CALY CAMK1 CAMK1D CAMK2B CAMK2D CAMK2G CAMK2N1 CAMK2N2 CAMK4 CAMKK1 CAMKK2 CAMKMT CAMKV CAMLG CAMP CAMSAP1 CAMSAP2 CAMSAP3 CAMTA1 CAMTA2 CAND1 CAND2 CANT1 CANX CAP1
CAP1P2 CAP2 CAPG CAPN1 CAPN1-AS1 CAPN10 CAPN10-DT CAPN12 CAPN14 CAPN15 CAPN2 CAPN5 CAPN7 CAPN8 CAPNS1 CAPNS1P1 CAPRIN1 CAPRIN2 CAPS CAPS2 CAPZA1 CAPZA2 CAPZB CARD10 CARD11
CARD14 CARD16 CARD19 CARD6 CARD8 CARD8-AS1 CARD9 CARF CARHSP1 CARHSP1-DT CARM1 CARMIL1 CARMIL2 CARMIL3 CARNMT1 CARS1 CARS2 CARTPT CASC11 CASC16 CASC18 CASC2 CASC23 CASC3 CASC9
CASD1 CASK CASKIN1 CASKIN2 CASP1 CASP10 CASP2 CASP3 CASP4 CASP4LP CASP5 CASP6 CASP7 CASP8 CASP8AP2 CASP9 CASQ1 CASS4 CAST CASTOR1 CASTOR2 CASTOR3P CASZ1 CAT CATIP
CATIP-AS1 CATSPER1 CATSPER2P1 CATSPER4 CATSPERD CATSPERE CATSPERG CATSPERQ CAV1 CAV2 CAV2-DT CAVIN1 CAVIN2 CAVIN3 CBARP CBFA2T2 CBFA2T3 CBFB CBL CBLB CBLL1 CBLL1-AS1 CBLN1 CBLN2 CBLN3
CBR1 CBR3 CBR3-AS1 CBR4 CBX1 CBX2 CBX3 CBX3P2 CBX4 CBX5 CBX6 CBX7 CBX8 CBY1 CBY3 CC2D1A CC2D1B CC2D2A CC2D2B CCAR1 CCAR2 CCBE1 CCDC102A CCDC102B CCDC106
CCDC107 CCDC110 CCDC112 CCDC117 CCDC12 CCDC120 CCDC121 CCDC122 CCDC124 CCDC125 CCDC126 CCDC127 CCDC13 CCDC13-AS1 CCDC134 CCDC136 CCDC137 CCDC137P1 CCDC138 CCDC14 CCDC140 CCDC141 CCDC142 CCDC144A CCDC144CP
CCDC144NL CCDC146 CCDC148 CCDC149 CCDC15 CCDC150 CCDC150P1 CCDC157 CCDC158 CCDC159 CCDC160 CCDC162P CCDC163 CCDC167 CCDC169 CCDC169-SOHLH2 CCDC17 CCDC170 CCDC171 CCDC172 CCDC174 CCDC175 CCDC177 CCDC178 CCDC18
CCDC180 CCDC181 CCDC183 CCDC183-AS1 CCDC184 CCDC186 CCDC187 CCDC190 CCDC191 CCDC192 CCDC194 CCDC196 CCDC198 CCDC22 CCDC24 CCDC25 CCDC28A CCDC28A-AS1 CCDC28B CCDC3 CCDC30 CCDC32 CCDC33 CCDC34 CCDC38
CCDC39-AS1 CCDC40 CCDC42 CCDC43 CCDC47 CCDC50 CCDC51 CCDC54 CCDC57 CCDC59 CCDC6 CCDC61 CCDC62 CCDC63 CCDC66 CCDC68 CCDC69 CCDC7 CCDC71 CCDC71L CCDC74A CCDC74B CCDC77 CCDC78 CCDC8
CCDC80 CCDC81 CCDC82 CCDC83 CCDC85A CCDC85B CCDC85C CCDC86 CCDC86P2 CCDC87 CCDC88A CCDC88B CCDC88C CCDC88C-DT CCDC89 CCDC9 CCDC90B CCDC91 CCDC92 CCDC92B CCDC93 CCDC97 CCDC9B CCER1 CCER2
CCHCR1 CCK CCKBR CCL15 CCL2 CCL21 CCL22 CCL24 CCL25 CCL26 CCL27 CCL3 CCL3-AS1 CCL3L3 CCL4 CCL4L2 CCL5 CCL7 CCM2 CCM2L CCN1 CCN2 CCN3 CCN5 CCNA1
CCNA2 CCNB1 CCNB1IP1 CCNB2 CCNB2P1 CCNB3 CCNC CCND1 CCND2 CCND2-AS1 CCND3 CCND3P2 CCNDBP1 CCNE1 CCNE2 CCNF CCNG1 CCNG2 CCNH CCNI CCNI2 CCNJ CCNJL CCNK CCNL1
CCNL2 CCNO CCNO-DT CCNP CCNQ CCNT1 CCNT2 CCNY CCNYL1 CCNYL2 CCNYL7 CCP110 CCPG1 CCR1 CCR10 CCR2 CCR3 CCR5 CCR5AS CCR6 CCR7 CCRL2 CCS CCSAP CCSER1
CCSER2 CCT2 CCT3 CCT4 CCT5 CCT5P1 CCT6A CCT6B CCT6P1 CCT6P3 CCT7 CCT7P2 CCT8 CCZ1 CCZ1B CCZ1P1 CD101 CD101-AS1 CD109 CD109-AS1 CD151 CD163 CD163L1 CD164 CD164L2
CD177 CD180 CD1C CD1D CD1E CD200 CD209 CD22 CD226 CD24 CD244 CD248 CD27-AS1 CD274 CD276 CD28 CD2AP CD2BP2 CD300A CD300LB CD300LD CD300LF CD300LG CD302 CD320
CD33 CD34 CD36 CD37 CD3E CD4 CD40 CD44 CD44-DT CD46 CD46P1 CD47 CD48 CD52 CD53 CD55 CD58 CD59 CD6 CD63 CD63-AS1 CD68 CD7 CD70 CD72
CD74 CD79A CD79B CD80 CD81 CD81-AS1 CD82 CD83 CD83P1 CD84 CD86 CD8A CD9 CD93 CD99 CD99L2 CD99P1 CDA CDADC1 CDAN1 CDC123 CDC14A CDC14B CDC16 CDC20
CDC20-DT CDC20B CDC23 CDC25A CDC25B CDC25C CDC26 CDC27 CDC34 CDC37 CDC37L1 CDC37L1-DT CDC40 CDC42 CDC42BPA CDC42BPB CDC42BPG CDC42EP1 CDC42EP2 CDC42EP3 CDC42EP4 CDC42EP5 CDC42P1 CDC42SE1 CDC42SE2
CDC45 CDC50A CDC50B CDC5L CDC6 CDC7 CDC73 CDCA2 CDCA3 CDCA4 CDCA5 CDCA7 CDCA7L CDCA7P1 CDCA8 CDCP1 CDCP2 CDH1 CDH10 CDH11 CDH12 CDH13 CDH13-AS2 CDH15 CDH17
CDH18 CDH2 CDH20 CDH22 CDH23 CDH23-AS1 CDH24 CDH26 CDH3 CDH3-AS1 CDH5 CDH6 CDH7 CDH8 CDH9 CDHR2 CDHR3 CDHR4 CDIN1 CDIP1 CDIPT CDIPTOSP CDK1 CDK10 CDK11A
CDK11B CDK12 CDK13 CDK14 CDK15 CDK16 CDK17 CDK18 CDK19 CDK2 CDK20 CDK2AP1 CDK2AP2 CDK3 CDK4 CDK5 CDK5P1 CDK5R1 CDK5R2 CDK5RAP1 CDK5RAP2 CDK5RAP3 CDK6 CDK6-AS1 CDK7
CDK8 CDK9 CDKAL1 CDKL1 CDKL2 CDKL3 CDKL4 CDKL5 CDKN1A CDKN1B CDKN1C CDKN2A CDKN2AIP CDKN2B CDKN2B-AS1 CDKN2C CDKN2D CDKN3 CDNF CDO1 CDON CDPF1 CDR2 CDR2-DT CDR2L
CDRT15P3 CDRT8 CDS1 CDS2 CDT1 CDV3 CDX2 CDYL CDYL-AS1 CDYL2 CEACAM1 CEACAM16-AS1 CEACAM19 CEACAM21 CEACAM3 CEACAM4 CEACAM6 CEACAM7 CEACAMP10 CEBPA CEBPA-DT CEBPB CEBPB-AS1 CEBPD CEBPE
CEBPG CEBPZ CEBPZOS CECR2 CECR3 CELA2A CELA2B CELA3A CELF1 CELF2 CELF3 CELF4 CELF5 CELF6 CELSR1 CELSR2 CELSR3 CEMIP CEMIP2 CEMP1 CENATAC CEND1 CENPA CENPB CENPBD1P
CENPC CENPE CENPF CENPH CENPI CENPK CENPL CENPM CENPN CENPO CENPP CENPQ CENPS CENPS-CORT CENPT CENPU CENPV CENPW CENPX CEP104 CEP112 CEP120 CEP126 CEP128 CEP131
CEP135 CEP15 CEP152 CEP162 CEP164 CEP170 CEP170B CEP19 CEP192 CEP20 CEP250 CEP290 CEP295 CEP295NL CEP350 CEP41 CEP43 CEP44 CEP55 CEP57 CEP57L1 CEP63 CEP68 CEP70 CEP72
CEP76 CEP78 CEP83 CEP83-DT CEP85 CEP85L CEP89 CEP95 CEP97 CEPT1 CER1 CERCAM CERK CERKL CEROX1 CERS1 CERS2 CERS4 CERS5 CERS6 CERS6-AS1 CERT1 CES1 CES2 CES3
CES4A CES5A CETN2 CETN3 CETN3-AS1 CFAP100 CFAP107 CFAP119 CFAP126 CFAP141 CFAP144 CFAP157 CFAP161 CFAP184 CFAP20 CFAP206 CFAP20DC CFAP20DC-AS1 CFAP210 CFAP221 CFAP251 CFAP263 CFAP276 CFAP298 CFAP298-TCP10L
CFAP299 CFAP300 CFAP36 CFAP410 CFAP418 CFAP418-AS1 CFAP43 CFAP45 CFAP46 CFAP52 CFAP53 CFAP54 CFAP57 CFAP58 CFAP58-DT CFAP61 CFAP65 CFAP65-AS1 CFAP68 CFAP69 CFAP70 CFAP73 CFAP74 CFAP77 CFAP90
CFAP91 CFAP92 CFAP95-DT CFAP96 CFAP97 CFAP97D1 CFAP97D2 CFAP99 CFB CFD CFDP1 CFH CFI CFL1 CFL1P1 CFL2 CFLAR CFLAR-AS1 CFTR CGB1 CGB2 CGB7 CGGBP1 CGN CGNL1
CGREF1 CGRRF1 CH25H CHAC1 CHAC2 CHAD CHADL CHAF1A CHAF1B CHAMP1 CHCHD1 CHCHD10 CHCHD2 CHCHD2P1 CHCHD3 CHCHD4 CHCHD4P1 CHCHD5 CHCHD6 CHCHD7 CHCT1 CHD1 CHD1L CHD2 CHD3
CHD4 CHD5 CHD6 CHD7 CHD8 CHD9 CHD9NB CHDH CHEK1 CHEK2 CHERP CHFR CHGA CHGB CHI3L1 CHI3L2 CHIC1 CHIC2 CHID1 CHILL1 CHIT1 CHKA CHKB CHKB-CPT1B CHKB-DT
CHL1 CHLSN CHM CHML CHMP1A CHMP1B CHMP1B2P CHMP2A CHMP2B CHMP3 CHMP4A CHMP4B CHMP4C CHMP5 CHMP6 CHMP7 CHN1 CHN2 CHODL CHORDC1 CHP1 CHPF CHPF2 CHPT1 CHRAC1
CHRD CHRDL2 CHRM1 CHRM1-AS1 CHRM3 CHRM4 CHRM5 CHRNA1 CHRNA2 CHRNA3 CHRNA4 CHRNA5 CHRNA6 CHRNA7 CHRNA9 CHRNB1 CHRNB2 CHRNB4 CHRNE CHROMR CHST1 CHST10 CHST11 CHST12 CHST13
CHST14 CHST15 CHST2 CHST3 CHST4 CHST6 CHST7 CHST8 CHST9 CHSY1 CHSY3 CHTF18 CHTF8 CHTOP CHUK CHURC1 CHURC1-FNTB CIAO1 CIAO2A CIAO2B CIAO3 CIAPIN1 CIART CIB1 CIB2
CIB4 CIBAR1 CIBAR1-DT CIC CIDEB CIDEC CIDECP1 CIITA CILK1 CILP CILP2 CIMAP1B CIMAP1C CIMAP3 CIMIP2C CIMIP5 CIMIP6 CINP CIP2A CIPC CIRBP CIRBP-AS1 CIROZ CIRSR CISD1
CISD2 CISD3 CISH CISTR CIT CITED1 CITED2 CITED4 CIZ1 CKAP2 CKAP2-DT CKAP2L CKAP4 CKAP5 CKB CKLF CKLF-CMTM1 CKM CKMT2-AS1 CKS1B CKS2 CLASP1 CLASP2 CLASRP CLBA1
CLC CLCA3P CLCC1 CLCF1 CLCN1 CLCN2 CLCN3 CLCN3P1 CLCN4 CLCN5 CLCN6 CLCN7 CLCNKA CLCNKB CLDN1 CLDN11 CLDN12 CLDN14 CLDN14-AS1 CLDN16 CLDN19 CLDN2 CLDN22 CLDN23 CLDN3
CLDN4 CLDN6 CLDN7 CLDN9 CLDND1 CLDND1-AS1 CLDND2 CLEC10A CLEC11A CLEC12B CLEC16A CLEC17A CLEC1A CLEC2A CLEC2B CLEC2D CLEC3B CLEC4A CLEC4E CLEC4G CLEC4OP CLEC6A CLEC7A CLEC9A CLECL1P
CLGN CLHC1 CLIC1 CLIC2 CLIC3 CLIC4 CLIC5 CLINT1 CLIP1 CLIP2 CLIP3 CLIP4 CLK1 CLK2 CLK3 CLK4 CLMAT3 CLMB CLMN CLMP CLN3 CLN5 CLN6 CLN8 CLN8-AS1
CLNK CLNS1A CLOCK CLP1 CLPB CLPP CLPSL2 CLPTM1 CLPTM1L CLPX CLRN1 CLSPN CLSTN1 CLSTN2 CLSTN2-AS1 CLSTN3 CLTA CLTB CLTC CLTCL1 CLU CLUH CLUHP3 CLUL1 CLVS1
CLVS2 CLXN CLYBL CLYBL-AS2 CMAHP CMAS CMBL CMC1 CMC2 CMC4 CMIP CMKLR2 CMPK1 CMPK2 CMTM3 CMTM4 CMTM6 CMTM7 CMTM8 CMTR1 CMTR2 CMYA5 CNBD1 CNBD2 CNBP
CNDP2 CNEP1R1 CNGA1 CNGA4 CNGB1 CNIH1 CNIH2 CNIH3 CNIH3-AS2 CNIH4 CNKSR1 CNKSR2 CNKSR3 CNN1 CNN2 CNN3 CNNM1 CNNM2 CNNM3 CNNM4 CNOT1 CNOT10 CNOT11 CNOT12 CNOT2
CNOT3 CNOT4 CNOT6 CNOT6L CNOT7 CNOT8 CNOT9 CNP CNPPD1 CNPY1 CNPY2 CNPY3 CNPY4 CNR1 CNR2 CNRIP1 CNST CNTD1 CNTFR CNTLN CNTN1 CNTN2 CNTN3 CNTN4 CNTN5
CNTNAP1 CNTNAP2 CNTNAP3 CNTNAP3B CNTNAP5 CNTNAP5-DT CNTRL CNTROB COA1 COA3 COA4 COA5 COA6 COA6-AS1 COA7 COA8 COASY COBL COBLL1 COCH COCH-AS1 COG1 COG2 COG3 COG4
COG5 COG6 COG7 COG8 COIL COL11A1 COL12A1 COL13A1 COL14A1 COL16A1 COL18A1 COL18A1-AS2 COL19A1 COL1A1 COL1A2 COL20A1 COL21A1 COL22A1 COL23A1 COL24A1 COL25A1 COL25A1-DT COL26A1 COL27A1 COL2A1
COL3A1 COL4A1 COL4A2 COL4A3 COL4A4 COL4A5 COL4A6 COL5A1 COL5A2 COL5A3 COL6A1 COL6A2 COL6A4P1 COL6A5 COL7A1 COL8A1 COL8A2 COL9A1 COL9A2 COL9A3 COLCA1 COLEC11 COLEC12 COLGALT1 COLGALT2
COLQ COMMD1 COMMD10 COMMD2 COMMD3 COMMD3-BMI1 COMMD4 COMMD5 COMMD6 COMMD7 COMMD8 COMMD9 COMT COMTD1 COP1 COPA COPB1 COPB2 COPB2-DT COPE COPG1 COPG2 COPRS COPS2 COPS3
COPS4 COPS5 COPS6 COPS7A COPS7B COPS8 COPS8-DT COPS9 COPZ1 COQ10A COQ10B COQ2 COQ3 COQ4 COQ5 COQ6 COQ7 COQ7-DT COQ8A COQ8B COQ9 CORIN-AS1 CORO1A CORO1B CORO1C
CORO2A CORO2B CORO6 CORO7 CORO7-PAM16 COSMOC COTL1 COX10 COX10-DT COX11 COX14 COX15 COX16 COX17 COX18 COX19 COX20 COX4I1 COX5A COX5B COX5BP2 COX6A1 COX6B1 COX6B1P6 COX6B2
COX6C COX6CP5 COX6CP7 COX6CP8 COX7A1 COX7A2 COX7A2L COX7B COX7C COX7CP3 COX8A COX8CP1 COXFA4 COXFA4L2 COXFA4L3 CP CPA2 CPA3 CPA4 CPA5 CPA6 CPAMD8 CPAP CPB1 CPB2-AS1
CPD CPE CPEB1 CPEB1-AS1 CPEB2 CPEB2-DT CPEB3 CPEB4 CPED1 CPLANE1 CPLANE2 CPLX1 CPLX2 CPLX3 CPM CPNE1 CPNE2 CPNE3 CPNE4 CPNE5 CPNE6 CPNE7 CPNE8 CPNE9 CPOX
CPPED1 CPQ CPS1 CPS1-IT1 CPSF1 CPSF2 CPSF3 CPSF4 CPSF4L CPSF6 CPSF7 CPT1A CPT1B CPT1C CPT2 CPTP CPVL CPVL-AS2 CPXM1 CPZ CR1 CR1L CR559946.1 CR559946.2 CRABP1
CRABP2 CRACD CRACDL CRACR2A CRACR2B CRADD CRAMP1 CRAT CRB1 CRB2 CRB3 CRBN CRCP CREB1 CREB3 CREB3L1 CREB3L2 CREB3L2-AS1 CREB3L3 CREB3L4 CREB5 CREBBP CREBL2 CREBRF CREBZF
CREG1 CREG2 CRELD1 CRELD2 CREM CRHR1 CRHR2 CRIM1 CRIM1-DT CRIP1 CRIP2 CRIPT CRIPTO CRIPTO3 CRISP3 CRISPLD1 CRISPLD2 CRK CRKL CRLF1 CRLF2 CRLF3 CRLS1 CRMP1 CRNKL1
CROCC CROCCP2 CROCCP3 CROT CRPPA CRPPA-AS1 CRTAM CRTAP CRTC1 CRTC2 CRTC3 CRTC3-AS1 CRX CRY1 CRY2 CRYAB CRYBA1 CRYBA2 CRYBB2 CRYBB2P1 CRYBG1 CRYBG2 CRYBG3 CRYGC CRYGD
CRYGEP CRYGN CRYGS CRYL1 CRYM CRYZ CRYZL1 CRYZL2P CRYZL2P-SEC16B CS CSAD CSDC2 CSDE1 CSE1L CSE1L-DT CSF1 CSF1R CSF2 CSF2RA CSF2RB CSF3R CSGALNACT1 CSGALNACT1-AS1 CSGALNACT2 CSGALNACT2-DT
CSH2 CSHL1 CSK CSKMT CSMD1 CSMD2 CSMD3 CSN1S1 CSN3 CSNK1A1 CSNK1D CSNK1E CSNK1G1 CSNK1G2 CSNK1G3 CSNK2A1 CSNK2A2 CSNK2B CSP2 CSPG4 CSPG5 CSPP1 CSRNP1 CSRNP2 CSRNP3
CSRP1 CSRP1-AS1 CSRP2 CST2 CST3 CST4 CST5 CST6 CST7 CST9 CSTA CSTB CSTBP1 CSTF1 CSTF2 CSTF2T CSTF3 CSTF3-DT CSTPP1 CT45A10 CT62 CT66 CT69 CT70 CT75
CTB-30L5.1 CTBP1 CTBP1-AS CTBP1-DT CTBP2 CTBS CTC1 CTCF CTDNEP1 CTDP1 CTDP1-DT CTDSP1 CTDSP2 CTDSPL CTDSPL2 CTF1 CTH CTHRC1 CTIF CTNNA1 CTNNA1-AS1 CTNNA2 CTNNA3 CTNNAL1 CTNNB1
CTNNBIP1 CTNNBL1 CTNND1 CTNND2 CTNS CTPS1 CTPS2 CTR9 CTRB1 CTSA CTSB CTSC CTSD CTSF CTSH CTSK CTSL CTSO CTSS CTSV CTSZ CTTN CTTNBP2 CTTNBP2NL CTU1
CTU2 CTXN1 CTXN2 CTXND1 CTXND2 CUBN CUEDC1 CUEDC2 CUL1 CUL2 CUL3 CUL4A CUL4B CUL5 CUL7 CUL9 CUTA CUTALP CUTC CUX1 CUX2 CUZD1 CWC15 CWC22 CWC25
CWC27 CWF19L1 CWF19L2 CX3CR1 CXADR CXCL10 CXCL11 CXCL12 CXCL13 CXCL14 CXCL16 CXCL17 CXCL2 CXCL3 CXCL5 CXCL8 CXCR1 CXCR3 CXCR4 CXCR5 CXorf38 CXorf58 CXorf66 CXXC1 CXXC1P1
CXXC4 CXXC4-AS1 CXXC5 CXXC5-AS1 CYB561 CYB561A3 CYB561D1 CYB561D2 CYB5A CYB5B CYB5D1 CYB5D2 CYB5R1 CYB5R2 CYB5R3 CYB5R4 CYB5R5 CYBA CYBB CYBC1 CYBRD1 CYC1 CYCS CYCSP23 CYCSP55
CYFIP1 CYFIP2 CYGB CYLD CYLD-AS1 CYMP CYP11A1 CYP19A1 CYP1A1 CYP1B1 CYP1B1-AS1 CYP1D1P CYP20A1 CYP21A2 CYP24A1 CYP26A1 CYP26B1 CYP27A1 CYP27B1 CYP27C1 CYP2B7P CYP2E1 CYP2J2 CYP2R1 CYP2S1
CYP2T1P CYP2U1 CYP2W1 CYP39A1 CYP3A43 CYP3A5 CYP3A51P CYP46A1 CYP4B1 CYP4F11 CYP4F12 CYP4F22 CYP4F26P CYP4F3 CYP4F8 CYP4V2 CYP4Z2P CYP51A1 CYP51A1-AS1 CYREN CYRIA CYRIB CYS1 CYSLTR1 CYSLTR2
CYSRT1 CYSTM1 CYTH1 CYTH2 CYTH3 CYTH4 CYTIP CYTOR CYYR1 CYYR1-AS1 CZIB CZIB-DT D21S2088E D2HGDH DAAM1 DAAM2 DAAM2-AS1 DAB1 DAB1-AS1 DAB2 DAB2IP DACH1 DACT1 DACT2 DACT3
DACT3-AS1 DAD1 DAG1 DAGLA DAGLB DALRD3 DANCR DAND5 DANT2 DAO DAOA DAP DAP-DT DAP3 DAPK1 DAPK2 DAPK3 DAPP1 DARS1 DARS1-AS1 DARS2 DAW1 DAXX DAZAP1 DAZAP2
DBF4 DBF4B DBH-AS1 DBI DBIL5P DBIL5P2 DBN1 DBNDD1 DBNDD2 DBNL DBP DBR1 DBT DBX1 DBX2 DCAF1 DCAF10 DCAF11 DCAF12 DCAF12L2 DCAF13 DCAF15 DCAF16 DCAF17 DCAF4
DCAF5 DCAF6 DCAF7 DCAF8 DCAF8-DT DCAKD DCBLD1 DCBLD2 DCC DCDC1 DCDC2 DCDC2B DCHS2 DCK DCLK1 DCLK2 DCLK3 DCLRE1A DCLRE1B DCLRE1C DCN DCP1A DCP1B DCP2 DCPH1
DCPS DCST2 DCSTAMP DCTD DCTN1 DCTN2 DCTN3 DCTN4 DCTN5 DCTN6 DCTN6-DT DCTPP1 DCUN1D1 DCUN1D2 DCUN1D3 DCUN1D4 DCUN1D5 DCXR DCXR-DT DDA1 DDAH1 DDAH2 DDB1 DDB2 DDC-AS1
DDERMMAL DDHD1 DDHD1-DT DDHD2 DDI2 DDIAS DDIT3 DDIT4 DDIT4-AS1 DDIT4L DDN DDN-AS1 DDO DDOST DDR1 DDR2 DDRGK1 DDX1 DDX10 DDX11 DDX11-AS1 DDX11L10 DDX11L17 DDX11L2 DDX11L5
DDX17 DDX18 DDX18P1 DDX19A DDX19A-DT DDX19B DDX20 DDX21 DDX23 DDX24 DDX25 DDX27 DDX28 DDX31 DDX39A DDX39B DDX39B-AS1 DDX3P2 DDX3X DDX3Y DDX41 DDX42 DDX43 DDX43P3 DDX46
DDX47 DDX49 DDX5 DDX50 DDX51 DDX52 DDX54 DDX55 DDX56 DDX59 DDX59-AS1 DDX6 DDX60 DDX60L DEAF1 DECR1 DECR2 DEDD DEDD2 DEF6 DEF8 DEFB1 DEFB109F DEFB112 DEFB121
DEFB124 DEFB130C DEFB134 DEFB135 DEGS1 DEGS2 DEK DELE1 DELEC1 DEMA1 DENND10 DENND11 DENND1A DENND1B DENND1C DENND2A DENND2B DENND2C DENND2D DENND3 DENND3-AS1 DENND4A DENND4B DENND4C DENND5A
DENND5B DENND5B-AS1 DENND6A DENND6A-DT DENND6B DENR DEPDC1 DEPDC1-AS1 DEPDC1-AS2 DEPDC1B DEPDC4 DEPDC5 DEPDC7 DEPP1 DEPTOR DERA DERL1 DERL2 DERL3 DES DESI1 DESI2 DET1 DEUP1 DEXI
DFFA DFFB DGAT1 DGAT2 DGAT2-DT DGAT2L6 DGAT2L7P DGCR2 DGCR5-1 DGCR6L DGCR8 DGKA DGKB DGKD DGKE DGKG DGKH DGKI DGKQ DGKZ DGLUCY DGUOK DGUOK-AS1 DHCR24 DHCR7
DHCR7-DT DHDDS DHDH DHFR DHFR2 DHH-AS1 DHODH DHPS DHRS1 DHRS11 DHRS12 DHRS13 DHRS2 DHRS3 DHRS4 DHRS4-AS1 DHRS4L1 DHRS4L2 DHRS7 DHRS7B DHRS7C DHRS9 DHTKD1 DHX15 DHX16
